GO term: putamen development
Species: Mus musculus
Database: Gene Ontology annotations
Description: The progression of the putamen over time from its initial formation until its mature state. The putamen is the lens-shaped basal ganglion involved with control of voluntary movement in the brain.
Identifier: GO:0021758
Parent terms: is a neural nucleus development; part of striatum development
Aspect: biological process
Evidence codes: IEA electronic annotation; ISO sequence orthology; ISS sequence or structural similarity

Genes annotated directly (1):
- Foxp2 (forkhead box P2): involved in, ISS; IEA; ISO
